# leflunomide

Organism: Homo sapiens
Source: DrugCentral

Targets (6):
- CYP1A2 (cytochrome P450 family 1 subfamily A member 2): pIC50 6.301; enzyme
- DHODH (dihydroorotate dehydrogenase (quinone)): inhibitor; mechanism of action; pIC50 5; enzyme
- MAOA (monoamine oxidase A): pIC50 4.684; enzyme
- SLC28A1 (solute carrier family 28 member 1): pKi 5.287; transporter
- SLC6A2 (solute carrier family 6 member 2): pKi 5.338; transporter
- SLC6A3 (solute carrier family 6 member 3): pKi 5.64; transporter
